Organism: Homo sapiens
Source: miEAA, NPInter precursor

microRNAs (4):
- hsa-mir-107
- hsa-mir-150
- hsa-mir-191
- hsa-mir-206

microRNA set: NONHSAG003196
